GO term: Shu complex
Species: Canis lupus familiaris
Database: Gene Ontology annotations
Description: A protein complex involved in error-free DNA post-replication repair (PRR). In Saccharomyces cerevisiae the complex contains Csm2p, Psy3p, Shu1p, and Shu2p.
Identifier: GO:0097196
Parent terms: is a protein-containing complex
Aspect: cellular component
Evidence codes: IBA biological aspect of ancestor; IEA electronic annotation

Genes annotated directly (2):
- SWSAP1 (SWIM-type zinc finger 7 associated protein 1): part of, IBA; IEA
- ZSWIM7 (zinc finger SWIM-type containing 7): part of, IBA; IEA
